Organism: Homo sapiens
Source: Enrichr library BioPlex 2017
Set type: proteins that physically interact with the named protein or belong to its complex
Resource: http://bioplex.hms.harvard.edu/

Genes (41):
PCYOX1, PTGES2, TMEM214, FIBP, ACVR2B, NCLN, C2CD5, STEAP3, ATP2B4, PTRH2, CSPG5, TCAF2, EVA1B, LAPTM4B, ANO6, NFRKB, UBE3B, ORC4, ANKRD27, TMEM94, ZNF627, ATP12A, OSTC, BRI3BP, ANKRD13C,
SCAMP1, CABLES2, EGFL7, ATP13A1, ZZEF1, DCAKD, FNDC3A, SLC38A2, PRAF2, SGPP1, MAP2K7, MYORG, CABLES1, SLC19A2, DNAH14, LEMD2

Gene set: DLK1
